Organism: Homo sapiens
Source: MSigDB 2026.2.Hs, KEGG MEDICUS pathways

Members (15):
- ITGB3 (integrin subunit beta 3)
- TJP1 (tight junction protein 1)
- ITGAX (integrin subunit alpha X)
- PRKCI (protein kinase C iota)
- PARD6G (par-6 family cell polarity regulator gamma)
- CXADR (CXADR cell adhesion molecule)
- ITGA5 (integrin subunit alpha 5)
- ITGAM (integrin subunit alpha M)
- ITGB2 (integrin subunit beta 2)
- PARD6A (par-6 family cell polarity regulator alpha)
- JAM3 (junctional adhesion molecule 3)
- JAM2 (junctional adhesion molecule 2)
- PARD3 (par-3 family cell polarity regulator)
- PARD6B (par-6 family cell polarity regulator beta)
- TJP2 (tight junction protein 2)

Gene set: KEGG_MEDICUS_REFERENCE_JAM3_INTERACTIONS
Pathway Definition from KEGG: (JAM2/3,CXADR,MAC1,(ITGAX+ITGB2),(ITGA5+ITGB3)) == JAM3 -> (PARD3/6+PRKCI),TJP1/2. JAM3 interactions. Pathway ID: N01958. Pathway type: Reference. Pathway class: nt06546 IgSF CAM signaling.
Exact source: N01958
